Organism: Homo sapiens
Source: DSigDB
Evidence: approved drug, PubChem bioassay activity

Targets (14):
- CA2 (carbonic anhydrase 2): Ki 0.008 uM; Ki 0.009 uM; Ki 0.038 uM; Ki 38.0 uM
- CA7 (carbonic anhydrase 7): Ki 0.006 uM; Ki 0.026 uM; Ki 0.0265 uM
- CA5B (carbonic anhydrase 5B): Ki 0.021 uM; Ki 0.091 uM
- CFTR (CF transmembrane conductance regulator): AC50_uM 0.0468 uM
- CA1 (carbonic anhydrase 1): Ki 0.025 uM; Ki 0.374 uM; Ki 1.2 uM
- CA14 (carbonic anhydrase 14): Ki 0.345 uM; Ki 1.54 uM
- ABCB1 (ATP binding cassette subfamily B member 1)
- CA6 (carbonic anhydrase 6): Ki 0.079 uM; Ki 0.134 uM
- CA12 (carbonic anhydrase 12): Ki 0.05 uM; Ki 0.056 uM
- CA4 (carbonic anhydrase 4): Ki 0.095 uM; Ki 15.0 uM; Ki 15.33 uM
- CA3 (carbonic anhydrase 3)
- CA9 (carbonic anhydrase 9): Ki 0.034 uM; Ki 0.043 uM; Ki 0.05 uM
- CA5A (carbonic anhydrase 5A): Ki 0.081 uM; Ki 0.63 uM
- CA13 (carbonic anhydrase 13): Ki 0.023 uM

Compound: dichlorphenamide
